Ruvbl1 (RuvB-like AAA ATPase 1)
Mus musculus, TFLink, small- and large-scale evidence

Targets (891):
Zfp81, Nsun7, Tcp1, Sfr1, Ap1g1, Styk1, Usp53, Epha7, Xpo1, Kbtbd4, Tpr, Copz1, Gtf2e1, Adck1, Ccdc59, Mapda, Gemin6, Mettl3, Sub1, Vezt, Slirp, Tnpo3, Dip2b, Eef1g, Kansl1,
Tmem203, Calm2, Tmem185b, Fam229b, Asxl2, Atg10, Spag4, Cep95, Tbc1d2, Zfp322a, Atrx, Nus1, Hilpda, Cox10, Mtln, Atp6v1d, Mrpl18, Pard3, Rdm1, Ahi1, Ankib1, Serbp1, Ccz1, Ptcd2, Prpf3,
Csnk1g1, Rbm5, Rnf146, Ndufc1, Zfp395, Mttp, Mindy3, Safb, Lmln, Mettl9, Nek9, Ttc27, Cul1, Osgin2, Cxxc4, St6galnac2, Nudt1, Cnpy4, Ezh2, Zfp207, Gm42878, 4930524J08Rik, Dnajc16, Esco1, Hbp1,
Epm2aip1, St3gal5, Zbp1, Atpaf1, H6pd, Lca5l, Mmrn2, Cul5, Gspt1, Kdm4d, Gm17535, Plce1, Rab23, Taf7, Srrt, Ppih, Gpr161, Mtnd1, Camk4, Septin11, Ramacl, Sdha, Prdm9, Ctnna1, Fam114a2,
Polg2, Fbxw2, Sars2, Hmbox1, Srd5a1, Shmt1, Farsa, Gm20422, Akirin2, Khdc4, Cdc37, Safb2, Nabp2, Rfx8, Arhgef2, Eif5, Fgd6, Frs3, Mier1, Haus2, Frg2f1, Esyt2, Gin1, Sucla2, Rad1,
Add1, Mtg1, Mrps18a, Washc2, Wdr26, Ep400, Gm28539, Vangl1, Mturn, Ccdc47, Kars1, Vcl, BC053393, Tes, Krit1, Nsmce4a, Pold3, Cdc42bpa, Zbtb37, Zscan21, Rnf31, Dynlt1, Nfyc, Zdhhc6, Wdr77,
Elp5, Gfm2, Tmem208, Prdm15, Canx, Dbr1, Ddx42, Vps54, Mms22l, Usp40, Urb1, Sec62, Zc3h6, Wdr43, Ppm1g, Polr2d, Sec61a1, Snw1, Cyb5d2, Zfp74, Aurkaip1, Ilf2, Trip4, Strn3, Spg11,
Piezo2, Pold4, Msantd2, Prr7, Atpsckmt, Ctsd, Mrpl58, Cyb5r1, Fam219b, Ift46, Gpr155, Adamts19, Gm10735, Ighv8-5, Zfp989, Aldh3a2, Sdf2, Pradc1, Gtf3c6, Zfat, Pde8b, Zzef1, Btbd9, Ufl1, Exog,
Abcg2, Mfap3l, Poldip3, Eef1akmt1, Ssbp1, Rmi1, Rnf38, Kntc1, Dhx37, Pdss2, Slc35e1, Stx18, Ctps1, Timm10, Serp1, Ywhae, Airim, Sergef, Stx16, Pex12, Cnbp, Tbc1d15, Gm10718, Zfp61, Ndufs7,
Ankfy1, Nabp1, Hus1, Brix1, Aen, Terf2ip, Zfp866, Cks1brt, Stimate, Bnip3l, Sycp2, Pdlim1, Crat, Hmgb1, Thnsl1, Wscd1, Srgap2, Zyg11a, Elf2, Mtrex, Zbtb6, Rtel1, Nras, Acat1, Sgo2,
Chmp7, Scaf8, Atxn7l3b, Prkca, Taf4b, Cd55, Nufip1, Zfp809, Prkacb, Tti2, Cpne1, Rnf6, Rusc2, Cdkn2aip, Tmem214, Ccdc167, Ca7, Chpf2, Ate1, Mfsd1, Birc2, Vps72, Vmn2r90, Arf1, Gstz1,
Zfp27, Nsa2, Anp32a, Rnf227, Zfp985, Cdiptos, Msrb2, Dynll1, Mef2c, Itprid2, Rpl14, Med18, Hnrnpd, Sgf29, Slc5a3, Nrros, Cep126, Ubxn7, Smn1, Dcun1d4, Eif4g2, Mroh8, Bach2, Dock4, Duxf3,
Gtf2h4, AU041133, Mettl25, Rxrb, Commd2, Atraid, Lrrc57, Aebp2, Pask, Smg8, Lcmt2, Fancl, Ing3, Pnldc1, Gls, Top3b, Ckap2, Fbxw17, Mindy1, Tatdn3, Lsm4, Ap3m1, Srpra, Zfp937, Kbtbd12,
Pdap1, Adam1b, Rnf41, Ap2b1, Prdx1, Ephx3, Pigq, Abraxas1, Rfx3, Nptx2, Thoc3, Crls1, Guca2a, Myzap, Zbtb18, Tpmt, Ccdc18, Akap1, Tube1, Sco1, Atp13a4, Cdipt, Tbc1d17, Pakap, Rpl23,
Ube2k, Gm11168, Rad9b, Bud31, Casd1, Slc25a20, Tyw5, Mucl2, Ppp2ca, Cntnap2, Anapc10, Hnrnpc, Pole4, Ginm1, Snrnp48, Wbp4, Tnpo1, Cldn9, Slc25a16, Fxr2, Mak16, Map7d1, Zmat5, U2af1, Hemk2,
Myo5a, Sim1, Gm28036, Hsf1, Maip1, Map9, Celf1, Rmnd5a, Btf3, Ccn2, Tars1, Zfp110, Palb2, Trappc4, Spaca6, Dtwd1, Atp6v0a1, Alas1, Tlcd2, Atf7ip, Atp5pb, Mtfr2, Tmem80, Ccdc13, Maml1,
Rad52, Paip2b, Xndc1, Pigt, Kmt2d, Tsen15, Dctn4, Mcm6, Ubxn8, Fkbp8, Rab3gap2, Knl1, Odf2, Rpl29, Ndor1, Odr4, Zfp444, Aldh7a1, Qrich1, Adgrl2, Eya3, Clpb, Sar1b, Agbl5, Bscl2,
B3galt4, Hps5, Selenoi, Pnpt1, Rbsn, Mtx2, Tnni2, Lin28a, Cdk5rap3, Atat1, Glrx2, Taf6, Lrrfip1, Smarca5, Cc2d2a, Kctd5, Trim17, Hint2, Scp2, Slc5a6, Ccdc15, Rptor, Hint3, Lyset, Cdca8,
Slc25a12, Ing5, Tmcc1, Ccdc124, Dctn5, Calm3, Dux, Hebp2, Fbxl9, Dnajc3, Arhgap11a, Orc2, Rab14, Tmem43, Atad2, Tomm6, Alkbh1, Ttk, Ighv1-67, Prim1, Atp6v1b2, Dbnl, Ttc13, Cdc42, Nenf,
Thg1l, Ndufaf1, Chek2, B4galt4, Gm28557, Pld1, Rala, Asns, Septin7, Wdr41, Psmb1, Rce1, Tcerg1, Gm10717, Atrip, Gmeb2, Gm21738, Ccnl2, Utp25, Srsf1, Sncg, Chic2, Prrc2a, Eif2b4, Ddx47,
Mrps18b, Gpalpp1, Atxn1, Sumo2, Lrrc1, Mis18bp1, Mrpl22, Ank1, Jtb, Fam227b, Rnf121, Nol10, Zfp26, Stap2, Zfp422, Zfp229, Tgs1, Cog4, Gosr1, Thumpd1, Smim14, Tcf25, Bsdc1, Wtap, Abi1,
Tmem129, Zfp994, Nae1, Mdp1, Zzz3, Kdm3a, Calm1, Atf7, Trmt10a, Mapkapk5, Hnrnpk, Lrguk, Nat10, Rpap1, Gm3625, Pvr, Vma12, Slc35e2, Lias, Rbl1, Ctdnep1, Ptprm, Cfap97, Dek, Creld2,
Vpreb1a, Mtnd5, Polm, Ints12, Rps6ka5, Vcpkmt, Khdrbs1, Eif2a, Dhodh, Nsl1, Zhx2, Entr1, Dclre1a, Tcea2, Amhr2, Tmem222, Iars2, Armc8, Top2a, Mta3, Tnks, Zfp418, Mtf2, Stx12, Enkur,
Morc3, Nkiras2, Akt1s1, H2ac18, Fkbp1a, Phkg1, Nip7, Mrps27, Msh6, Tmem38b, R3hcc1l, Smarce1, Vps33a, Polr2m, Pimreg, Stam, Zc3hav1l, Crebzf, Rpl32, Tsr3, Fbxl5, Ndufs3, Gar1, Mcm4, Tasor,
Kat6a, Zdhhc17, Slc39a7, Spice1, Rab30, Jmjd4, Rnf220, Med13, Naa25, Fam162a, Cux2, Dctn6, Atp6v0a2, Gm10721, Slx4ip, Dclre1b, Pop7, Mipol1, Zfp992, Bltp3b, Usp32, Pgap3, Tpi1, Mrm2, Mrpl32,
Nasp, Zfp383, Atp5f1a, Ube2z, Cenpl, Ccdc57, Zfp771, Dync1li1, Sec24a, Epha2, Zfp708, Cops3, Nedd8, Dtd2, Zfc3h1, Slc35b3, Mybbp1a, Sema4b, Gstcd, Spdl1, Rrp1, Ptpdc1, Il7, Tars2, Ahctf1,
Gm10719, Poglut3, Txndc17, Ppic, Ubr4, Ccdc107, Steap3, Pcif1, Kdm1b, Ubr1, Ythdc1, Eapp, Rgs5, Rtn4, Plekhg2, Gba1, Spart, Kmt2a, Ints6, Ccdc127, Foxred1, Aspa, Parl, Prpf39, Mrps12,
Prmt5, Thap2, Ncaph, Nsf, Pex13, Duxf4, Fbxl3, Ttc14, Gm10720, Wdr95, Chd2, Zfp609, Dhx15, Prxl2b, Dhx29, Nsun2, Nutf2, Nup88, Cenpw, Tnfaip8l1, Tmem94, Ccnb2, Camta1, Hnrnph1, Raf1,
Wdr4, Tbc1d22a, Mcph1, Rangap1, Chchd4, Bmyc, Dnajc13, Oasl1, Mettl26, Gramd1a, Acin1, Rbm12, Rsrc2, Ppp1r7, Ociad1, Rnf111, Rpn2, Snx17, Mrps6, Sdhd, Rabl3, H4c1, Cbx5, Tmem101, Alg12,
Or9s27, Srrm2, Ppp4r1, H2ac25, Cbr4, Pik3r4, Rfx7, Dnajb4, Mrpl20, Syngr1, Gtf2h1, Calcoco2, Rad50, Adam10, Cnga1, Lrba, Golga1, Usp34, Csde1, Eprs1, Cpsf1, BC049762, Man2c1, Psma2, Tomm70a,
Tamm41, Rbm20, Paics, Gm28047, Rps27l, Ipo8, Usp14, D8Ertd738e, Dars2, Pstk, Rpl9, Adprm, Arvcf, Thoc1, Cct5, Deaf1, Park7, Mapk1, Zfp882, Ap4b1, Cog8, Bop1, Abhd11, Rraga, Alg5,
Xntrpc, Meaf6, Mras, Eif2s1, Exosc8, Atl2, Hscb, Gm10715, Ankle2, Tmem68, Snrpg, Nup50, Ube2v2, Mrpl11, Shld1, Tox4, Tacc3, Mme, Cnot9, Cnot2, Ckap2l, Ivns1abp, Ube2q2, Prkrip1, Itsn2,
Rsrc1, Ttpal, Vipr1, Caprin2, Cryz, Uqcr10, Foxj3, Sfi1, Mkks, Slc39a1, Arhgef1, Kmt5b, 4933427D14Rik, Poldip2, Pex19, Ddx39b, Cib2, Mfap3, Gtpbp4, Denr, Tubgcp3, Pus10, Cplane2, Atp5mg, Rapgef6,
Mtus1, Blmh, Gm10722, Shcbp1, Tbrg1, Mtco2, Vps29, Cfap157, Gle1, Ppat, Ccdc61, Kansl3, Tmed5, Inpp4a, Snap47, Polr3b, Cnnm3, Rnft1, Tox, Rpain, Crkl, Usp37, Pum1, Thada, Rabgap1,
Borcs7, Psme2, Rxylt1, Sdf4, Timm44, Gpx1, Ppil4, Pdcd7, Large1, Pmpca, Dot1l, Faf2, Adam23, Dnajc7, Tmem242, Cops7b, Arih2, Slc13a4, Rmp64, Zbtb17, Vti1a, Prkdc, Uqcrc1, Schip1, Hps3,
Ipo9, Ppp1r10, Cebpz, Pigs, Pemt, Caprin1, Tial1, Mpnd, Vegfd, Mrpl45, Virma, Gfpt1, Ndufaf7, Zfr, Acbd3, Sf3b3
